Relations of Homo sapiens F7 in curated interaction databases, through Pathway Commons

F7 interacts with ADGRG2 (HPRD) [PMID 15174051]; ADRA1B (HPRD) [PMID 15174051]; AGA (HPRD) [PMID 15174051]; AHSG (HPRD) [PMID 15174051]; ALB (IntAct/BioGRID/HPRD) [PMID 15174051]; AMPD3 (HPRD) [PMID 15174051]; AP1M1 (HPRD) [PMID 15174051]; AP4E1 (HPRD) [PMID 15174051]; APOA1 (HPRD) [PMID 15174051]; APOA2 (HPRD) [PMID 15174051]; APOA4 (HPRD) [PMID 15174051]; APOC1 (HPRD) [PMID 15174051]; APOC2 (HPRD) [PMID 15174051]; APOC3 (HPRD) [PMID 15174051]; APOE (HPRD) [PMID 15174051]; ATF1 (BioGRID) [PMID 25192599]; ATF2 (BIND) [PMID 15546613]; ATM (HPRD) [PMID 15174051]; BBC3 (HPRD) [PMID 15174051]; BECN1 (IntAct) [PMID 20562859]; C1QL1 (IntAct/BioGRID) [PMID 28514442]; CABLES1 (HPRD) [PMID 15174051]; CAMTA1 (HPRD) [PMID 15174051]; CDC45 (HPRD) [PMID 15174051]; CDCP1 (HPRD) [PMID 15174051].
F7 interacts with CEBPB (BIND) [PMID 16054042]; CEBPG (BIND) [PMID 16054042]; CEP250 (BioGRID) [PMID 23443559]; CEP44 (HPRD) [PMID 15174051]; CEP76 (BioGRID) [PMID 23443559]; CFB (HPRD) [PMID 15174051]; CFD (HPRD) [PMID 15174051]; CFH (HPRD) [PMID 15174051]; CHKB (HPRD) [PMID 15174051]; CLCA2 (HPRD) [PMID 15174051]; CNOT1 (HPRD) [PMID 15174051]; CRB1 (HPRD) [PMID 15174051]; CRELD2 (IntAct/BioGRID) [PMID 28514442]; CROT (HPRD) [PMID 15174051]; CST3 (HPRD) [PMID 15174051]; CTSL (HPRD) [PMID 15174051]; DCD (HPRD) [PMID 15174051]; DERL1 (HPRD) [PMID 15174051]; DGKG (HPRD) [PMID 15174051]; DICER1 (HPRD) [PMID 15174051]; DMD (HPRD) [PMID 15174051]; DMWD (IntAct/BioGRID) [PMID 19615732]; E2F1 (BIND) [PMID 11799067]; E2F4 (BIND) [PMID 11799067, 15525513, 15782160]; EHMT2 (BIND) [PMID 10430872].
F7 interacts with F10 (BioGRID/HPRD) [PMID 11560488]; F2 (HPRD) [PMID 15174051]; F3 (BIND/IntAct/DIP/BioGRID/HPRD) [PMID 8598903, 8940045, 9414278, 9925787, 12787023, 12954057 and 3 more]; F9 (HPRD) [PMID 2248955]; FGA (HPRD) [PMID 15174051]; FN1 (HPRD) [PMID 15174051]; FUS (BioGRID) [PMID 25192599]; GABARAPL1 (IntAct) [PMID 20562859]; GABBR1 (HPRD) [PMID 15174051]; GARIN5B (HPRD) [PMID 15174051]; GCN1 (HPRD) [PMID 15174051]; GFAP (HPRD) [PMID 15174051]; GGCX (HPRD) [PMID 8647260]; GJC2 (HPRD) [PMID 15174051]; GRAP2 (HPRD) [PMID 15174051]; GSN (HPRD) [PMID 15174051]; HNF4A (BIND) [PMID 14988562]; HNRNPL (BioGRID) [PMID 28611215]; HP (HPRD) [PMID 15174051]; HPN (HPRD) [PMID 7814421]; HPX (HPRD) [PMID 15174051]; IGDCC4 (HPRD) [PMID 15174051]; IGHG1 (HPRD) [PMID 15174051]; IGKC (HPRD) [PMID 15174051]; IKBKG (IntAct) [PMID 14743216].
F7 interacts with ITGA2 (HPRD) [PMID 15174051]; ITGB5 (HPRD) [PMID 15174051]; ITIH1 (HPRD) [PMID 15174051]; JARID2 (HPRD) [PMID 15174051]; JUN (BIND) [PMID 15546613]; KCNMA1 (HPRD) [PMID 15174051]; KLK3 (HPRD) [PMID 15174051]; KRT1 (HPRD) [PMID 15174051]; KRT10 (HPRD) [PMID 15174051]; KRT13 (HPRD) [PMID 15174051]; KRT14 (HPRD) [PMID 15174051]; KRT16 (HPRD) [PMID 15174051]; KRT5 (HPRD) [PMID 15174051]; KRT6A (HPRD) [PMID 15174051]; KRT6B (HPRD) [PMID 15174051]; KRT9 (HPRD) [PMID 15174051]; LAT (HPRD) [PMID 15174051]; LDB3 (HPRD) [PMID 15174051]; MIA2 (HPRD) [PMID 15174051]; MYC (BIND) [PMID 15944709]; MYL4 (HPRD) [PMID 15174051]; NCOA3 (HPRD) [PMID 15174051]; NLRC4 (HPRD) [PMID 15174051]; NMU (IntAct/BioGRID) [PMID 28514442]; NPHS1 (HPRD) [PMID 15174051].
F7 interacts with NRF1 (BIND) [PMID 15525513]; OBSL1 (HPRD) [PMID 15174051]; OR2T6 (HPRD) [PMID 15174051]; OR3A2 (HPRD) [PMID 15174051]; OR8D2 (HPRD) [PMID 15174051]; PALB2 (HPRD) [PMID 15174051]; PCDH1 (HPRD) [PMID 15174051]; PCED1B (HPRD) [PMID 15174051]; PDE4B (HPRD) [PMID 15174051]; PDZRN4 (HPRD) [PMID 15174051]; PEG3 (HPRD) [PMID 15174051]; PF4V1 (HPRD) [PMID 15174051]; PLA2G4F (HPRD) [PMID 15174051]; PLAG1 (HPRD) [PMID 15174051]; POLR2A (BIND) [PMID 15899964]; POU6F2 (HPRD) [PMID 15174051]; PPBP (HPRD) [PMID 15174051]; PRG4 (HPRD) [PMID 15174051]; PRSS3 (HPRD) [PMID 15174051]; PTGDR2 (BIND) [PMID 10196120]; QTRT2 (HPRD) [PMID 15174051]; RANBP2 (HPRD) [PMID 15174051]; RANBP3 (HPRD) [PMID 15174051]; RBL2 (BIND) [PMID 15525513]; RCHY1 (BioGRID) [PMID 21988832].
F7 interacts with RESF1 (HPRD) [PMID 15174051]; RLF (HPRD) [PMID 15174051]; RYR2 (HPRD) [PMID 15174051]; SACS (HPRD) [PMID 15174051]; SCAF1 (HPRD) [PMID 15174051]; SCN5A (HPRD) [PMID 15174051]; SEC61B (HPRD) [PMID 15174051]; SEMA6C (HPRD) [PMID 15174051]; SERPING1 (HPRD) [PMID 15174051]; SETX (HPRD) [PMID 15174051]; SGO2 (HPRD) [PMID 15174051]; SH3BP5 (HPRD) [PMID 15174051]; SLA2 (HPRD) [PMID 15174051]; SLC1A5 (HPRD) [PMID 15174051]; SLC25A13 (HPRD) [PMID 15174051]; SLC9A8 (HPRD) [PMID 15174051]; SLX4 (IntAct) [PMID 19596235]; SORBS3 (HPRD) [PMID 15174051]; SPAST (HPRD) [PMID 15174051]; SPATA31A7 (HPRD) [PMID 15174051]; ST13 (HPRD) [PMID 15174051]; TAF1 (BIND) [PMID 15899964]; TFPI (HPRD) [PMID 12787023]; THRAP3 (HPRD) [PMID 15174051]; TIAM1 (HPRD) [PMID 15174051].
F7 interacts with TLN2 (HPRD) [PMID 15174051]; TMEM115 (HPRD) [PMID 15174051]; TRAPPC11 (HPRD) [PMID 15174051]; TSC22D1 (HPRD) [PMID 15174051]; TTN (HPRD) [PMID 15174051]; TTPAL (HPRD) [PMID 15174051]; TTR (HPRD) [PMID 15174051]; UIMC1 (IntAct/BioGRID) [PMID 19615732]; USP49 (IntAct/BioGRID) [PMID 19615732]; USP7 (BioGRID) [PMID 25925205]; VCP (BioGRID) [PMID 23443559]; ZNF232 (HPRD) [PMID 15174051]; ZNF292 (HPRD) [PMID 15174051].
F7 is in a complex with F10 (CORUM) [PMID 7662667, 12787023]; F3 (CORUM) [PMID 7662667, 12787023]; TFPI (CORUM) [PMID 7662667, 12787023].